Organism: Gallus gallus
Source: Gene Ontology annotations
Aspect: biological process
Evidence codes: IEA electronic annotation

Genes annotated directly (1):
- ATP6AP2 (ATPase H+ transporting accessory protein 2): involved in, IEA

Further genes annotated to more specific terms (1):
KDM2B

GO term: rostrocaudal neural tube patterning
The process in which the neural tube is divided into specific regions along the rostrocaudal axis.
Identifier: GO:0021903
Parent terms: is a anterior/posterior pattern specification; part of neural tube patterning
Child terms with annotated genes: midbrain-hindbrain boundary development (1)
